Organism: Mus musculus
Source: Alliance of Genome Resources disease annotations
Evidence codes: IEA electronic annotation; TAS traceable author statement

Associated genes (2):
- Irf4 (interferon regulatory factor 4): implicated via orthology, IEA based on IRF4 (Hsa)
- Rc3h1 (RING CCCH (C3H) domains 1): implicated, TAS (Rc3h1<san>) PMID:22700722

Further genes annotated to more specific terms (13):
- Ccl20 (C-C motif chemokine ligand 20)
- Ccl26 (C-C motif chemokine ligand 26)
- Ccr6 (C-C motif chemokine receptor 6)
- Cdkn2a (cyclin dependent kinase inhibitor 2A)
- Cdkn2b (cyclin dependent kinase inhibitor 2B)
- Clu (clusterin)
- H2-Ab1 (histocompatibility 2, class II antigen A, beta 1)
- Havcr2 (hepatitis A virus cellular receptor 2)
- Hif1a (hypoxia inducible factor 1, alpha subunit)
- Il18 (interleukin 18)
- Il4 (interleukin 4)
- Sod2 (superoxide dismutase 2, mitochondrial)
- Stat4 (signal transducer and activator of transcription 4)

Disease: peripheral T-cell lymphoma
A mature T-cell and NK-cell lymphoma includes a group of T-cell lymphomas that develop away from the thymus.
Identifier: DOID:0050749
Synonyms: peripheral T-cell lymphomas
Parent terms: is a mature T-cell and NK-cell lymphoma; is a T-cell non-Hodgkin lymphoma
Child terms with annotated genes: primary cutaneous T-cell non-Hodgkin lymphoma (13)
